MIA PaCa-2
Homo sapiens, Enrichr library DepMap CRISPR GeneDependency CellLines 2023

Set type: genes whose CRISPR knockout reduces the fitness of a cancer cell line
Resource: https://depmap.org/

Genes (589):
VCL PDCL USP18 UQCRQ CTC1 ALG8 NAA30 KRTAP10-9 FLII EIF3L SEPTIN2 KIF14 TFB1M BCS1L SCO1 GRSF1 MRPL14 ANKRD52 RNF40 HUS1 LAMTOR4 KMT5B DOLK GADD45GIP1 CNPY2
SEPSECS LENG8 PRCC VPS29 GART GANAB MRPL15 OR4K1 RTRAF SLC30A9 MZT2A MRPL23 PTMS ATXN10 PPA2 CCNC ZNF236 JMJD6 MRPL24 ADAT2 C9orf78 HBS1L ZFC3H1 UNC45A DHX35
ZNF217 NUP58 MZT2B ICE2 DLGAP5 AIFM1 GMNN RPSA SCAF4 RHOA NACA2 EIF5B CHTF8 TLN1 NDUFA13 DPH1 MRPL58 MBTD1 IMMT NBN FASTKD5 FARS2 DNLZ SLC2A1 MIMS1
TUBE1 MRPL3 POC1A HAPSTR1 DHX30 PAGR1 TBL1XR1 PGM3 CWC25 ASPM RPS2 MRPS6 TGIF1 RPIA MGAT1 CCDC137 UBE2V1 REXO2 EARS2 NFRKB VPS54 PRR7 MRPL22 FRG2C NCOR1
COX4I1 VPS45 SLC31A1 TRMT61A RFK SUMO2 BAP1 OR4N2 CTDNEP1 DHRS7B PARL NDE1 GCN1 GCSH RPUSD4 MAP2K3 SSBP1 KHSRP KIF22 DCAF15 OR1E2 CCNE1 LSM12 NR2C2AP MT2A
HSD17B10 SERF2 TMX2 ASNS HIGD2A NMNAT1 MTG1 LARS2 SLC25A26 ERAL1 PARS2 SLC25A5 DDX1 TRIP13 MRPS26 DIAPH1 TEPSIN SPRR1B GATB HEMK2 POLR1G LENG1 POT1 ELOF1 SCO2
REV3L TRNAU1AP CDS2 RBSN RDM1 ZNF143 RPRD1B EMC1 RSAD1 ZNF273 H2BC18 NGRN ADAT3 RANBP1 MTHFD1 ELMO2 SLC25A10 PDCL3 LCE2C MCMBP MRPL12 HIKESHI PHF12 HNRNPA1L2 PPP6C
MRPS18C LEMD2 XRCC2 CKS2 PRRC2A RTN4IP1 CDIN1 FDX1 YWHAZ GFM1 COX10 DYNLT1 COA6 PCM1 ZNF593 HNRNPA1 KRAS COA3 SEC62 NARS2 UBAP2L TNFRSF8 MRPS27 TFAP4 SDHAF2
LSM14A MRPL48 NDUFA9 COA5 UBIAD1 HSPA13 MRPL18 IMPDH2 NKAPD1 POM121 VTI1B LIPT1 TMSB10 ABHD11 TWNK NME2 DNTTIP1 AHCYL1 MRPS35 ZFP36L1 MTERF3 HEXIM1 TRMT6 RHBDF1 HSPA14
CAD RPL7L1 PET100 CPSF7 F2R HARS2 EDC4 RSRC2 AARS2 PRUNE1 NDUFB8 GTF2H5 GGTLC1 C1D PNISR KLF16 TRAF2 UQCR11 PRPF39 SRRD PMVK UGP2 CEP55 MRPS25 RRN3
DCAF4 OR4C46 FERMT2 SCRN2 CEP135 NDUFB1 VPS16 MRE11 CRYGD NDUFA6 LUC7L2 EPOP B3GAT3 CAND1 RPL23A FOSL1 PDSS1 UVRAG ZFX KIF2C SREBF1 KIFBP COXFA4 PDCD5 EP300
LCE1F XYLT2 TXNRD1 ZBTB7A MRPS9 COX6C SLC25A22 DLST ENSA MRPL28 NUP35 DPH2 H2AC7 TRIP12 C18ORF21 MRPL51 YPEL1 FBLIM1 MRM2 DPH6 KRTAP5-3 CNOT9 GLRX5 MRPL47 RPL36A
DLD GLMN MECR H2BC26 SHLD2 UBA6 PTBP1 CA5A DARS2 FH GNB1 NDUFS2 MBD3 INTS4 KRTAP5-1 RARS2 HNRNPA2B1 NSUN4 KATNB1 KNTC1 IST1 ZNF511 OXSM ITGB1 KMT2B
RIC8A PTDSS1 PDE6G EMC4 RPL15 NDUFB4 AURKAIP1 QRICH1 THOC6 VEZF1 NPM1 ZC3H3 TACC3 IPPK LAMTOR1 MRPL13 PTK2 BRWD1 CARS2 SFTA2 RCC1L MRPS7 WAC ZNF91 HAP1
DICER1 ARID2 DROSHA MRPS18B AGAP9 FAAP20 C1QBP MED10 MFF ADSS2 EIF2AK4 TEFM FAM50A H2BC3 QRSL1 SMARCA4 CSH2 CCDC51 ABHD17A VPS52 FURIN MTIF2 DIDO1 METTL17 SAP130
SLC38A2 EEFSEC UNC50 MAPK14 TMCO6 COX6B1 OLA1 TAF1D WDR4 GET1 TKT KDM8 LIAS SEPHS1 VEZT DPY30 KIF18B BAZ1B MRPS2 ADAM11 STARD7 NSRP1 RPL41 SRRM2 MICOS10
ISCA1 SCYL1 HCFC1R1 CUL2 MRPL11 ASH2L TMEM41A CARM1 NAA35 MRPL16 BRD2 CHD1 DDA1 NOA1 GGT1 NDUFV1 TAFAZZIN BNIP2 UQCR10 MRPL46 SPAG5 WARS2 CMC1 PPCS NAMPT
UQCRB PDCD6 COQ5 BBLN FCGR1A STAMBP SLC4A7 RBM10 OST4 ITGB5 TSLIG3B DNAJA1 C3orf38 RPL6 MYBL2 NDUFA3 TAF13 RTTN CEP131 PDCD6IP GOLGA8N ZNHIT1 RNF31 RPL35A SSBP4
ARF1 MTF1 DCTN1 EAF1 ANKRD11 PRDM10 IGF1R SMPD4 EIF5AL1 MRPS15 SDHB TIMM8A TRIR WAPL TMEM82 TADA3 UMPS LHX1 NDUFA2 COIL TSFM KIDINS220 ATIC GOLGA8R XPR1
NSMCE1 SMS ITPK1 NIPBL ORC3 LCE1B ANAPC13 H2AC25 WDR36 CYB5B NDUFS1 RBIS FPGS WDR44 IBA57 MRPL9 COQ7 HAPLN2 STT3A SNRPD3 GPATCH1 MRPS17 PAPOLA CDKN2AIP H2BC14
MRPL20 H3C11 HEATR3 CHD8 DHODH TRUB2 PRORP SMG1 CYC1 DPH5 CIT MRPL54 TRMT10C RPL21 RMND1 SSBP3 PNKP GOLGA6D RPL13A COASY MIPEP POLG NME6 RNF123 STN1
THAP5 TNPO1 NDUFA8 MBTPS2 PRDX2 SEPHS2 BLTP2 PFAS GATAD2A RPS10 ITGAV PHF23 NXT1 BIRC6 TADA2A WDR70 MRPL50 MRPS33 TPRKB LDB1 ENO1 CEP85 UTP14A PAXIP1 TEN1
SH3BP5L PPCDC ALDH18A1 MRPL17 TRIM28 PRKRIP1 CDC42SE1 SLC25A19 PTCD1 CHTOP ACR GATC EIF3K MRPL2 ARHGAP11A YEATS2 SNRNP48 MRPS28 LMNA TUBB4B COX5B BECN1 NDUFB6 DYNC1LI2 METTL1
VPS26A IDH3A ZNF638 DCPS SLC35B2 PARN CEPT1 COA7 EEF1A1 SDHA TEDC1 NSUN5 UNC119 UBB
